Gene set: posteromedial visual area, layer 4
Species: Mus musculus (genes given as human orthologs)
Database: Harmonizome dataset Allen Brain Atlas Adult Mouse Brain Tissue Gene Expression Profiles
Set type: tissue
Association: gene-tissue associations by differential expression of gene across tissues
Measurement: gene expression by in situ hybridization

High expression (1084):
FGF5, KCNMB3, OSER1, MYBL1, C3AR1, TMEM217, NLRP2, CCDC182, SCEL, PRR16, CCDC90B, TOGARAM1, TRIM54, PIM3, AOAH, ZDHHC16, PROCR, ELP6, GLP2R, PIGH, HES5, UPK2, JPT2, FAM228A, CA5B,
IRS2, BRINP1, TRIM47, HSF1, TG, PSMC3IP, R3HDM2, UNC13A, SUMO2, TUBA1B, TRAPPC12, STEEP1, SOX18, ATP1B1, EXOC5, SH2B2, USP43, LRG1, VPS13A, BCLAF1, GALE, GALNT7, SORT1, PPFIBP2, NSMCE2,
UBTD2, UBE2I, SHANK2, CLSTN3, TANC2, TRA2A, PPAT, FPGT, RSAD2, ARL13B, SCHIP1, NHERF4, ZNF22, PTPN20, PPP1R12A, MTPN, TRRAP, EGR2, ABRAXAS1, RTBDN, PHF24, DTD2, NUP160, FMR1, SLC39A8,
ZNF471, RHBDL2, MED22, CAMK2A, GPR34, NUDT5, HACD2, HYKK, DMRT2, BHLHE40, NOP53, FRMD6, PIN4, DCLRE1A, OSBPL10, EIF1AD, DCLK1, DCTN6, FXYD4, ZNF606, MAFF, BRINP3, EGR1, ZC3H18, DENND5B,
SAFB2, ARFRP1, ARHGAP1, HMGCR, CCDC159, NFIX, CSTA, OTUD6B, TGM4, RGMB, SPECC1L, WDR83, DUSP6, HAUS3, NET1, CABCOCO1, SLC12A5, CCN1, PAMR1, ZFAND3, CENPB, POU3F2, AMDHD1, AMOTL2, ADRB1,
KCNE3, KCNH3, SEH1L, NMD3, CEP128, TUFT1, SOX17, KRT6B, CAMP, FADD, TRIB1, DHH, SMPDL3B, DMTN, NR1I2, SMYD5, MED14, SMIM24, ZNF627, LRP1, ARFGEF3, ARHGAP32, CDIPT, MTERF2, RPE65,
RBM48, LARP6, LIPG, WNK4, EDN2, RRM2B, C6orf120, MTO1, GADD45B, PTGS2, RHBDL3, TRAPPC6A, DTL, KIF2C, NR4A1, RALY, TNFRSF13C, SF3B1, PER1, MITD1, SACK1C, ZSCAN30, CASP8, MADD, RFLNB,
SACK1F, RAC2, HPCA, HAUS7, RPP25, PIK3R1, DUSP14, C3orf70, AGXT, FGA, NGRN, MGAT3, GSC2, FANCD2OS, BAZ1A, EIF3C, METTL25B, FPR2, GBP4, GPAM, CDH19, APBA2, TRAPPC3, RDM1, NCKAP1,
COQ10B, MYO6, GIPC2, AIRIM, DNAJC28, SUGT1, PRR3, CGGBP1, HIGD2A, TAF2, KCNQ5, C2CD4A, SYN1, AKR1C3, BTBD8, ZNF569, TNRC18, GLMN, TRIM63, ELOVL2, TRIM32, CYP2C18, ZKSCAN3, POLR3G, CUX2,
LGALS4, BCL2L13, VPS37D, CORO1A, SMTNL1, MAPK4, GPR15, PPP2R5E, SPATS2L, ZFAND4, WDR82, KPNA6, ZNF322, SIM2, KLF15, MRGPRX1, FHIP1B, DIO2, SYPL2, TRIM38, YBX3, POF1B, EXD2, ARPC5L, BCL7A,
RHOC, DUSP3, TMEM82, CDH12, CYFIP2, SMARCE1, ICAM2, HCFC2, SMYD1, SULT2B1, PLP2, MLIP, PRSS38, RBIS, MAB21L4, DNAI2, ARHGAP17, RSL24D1, CD70, CTDSPL2, GDF6, PDE3B, SAMD4A, SLC10A1, PDZRN3,
ETV2, TTC13, TPPP, PAPOLG, FYRD1, SYT8, SPRED1, PEMT, TNFRSF18, CHAC2, ARV1, TTBK1, IQCF5, UPB1, TBC1D30, LOC102723903, PIK3R6, PLCL2, DSG1, RTF1, PFKM, KRT79, MERTK, SDHAF2, PAK6,
LAS1L, ARC, NRN1, SERTAD1, PLD3, C2orf80, ZNF281, PLA2R1, ADPGK, MMP1, DNAJB5, NPTX2, PSD3, SPATA2, MAN2A1, CCDC12, UQCC4, S100A1, FGF17, PTPRN2, AKR1C4, NOB1, CNPPD1, SH3BP5L, TMEM119,
SCN1B, GP6, TNKS2, KDM7A, HDX, ACOT1, MAP9, NECTIN3, TSGA10IP, PKNOX2, UBR7, SQOR, CLEC18B, ADAMTSL1, PPM1L, CRYBB1, ADNP, IL10RB, GATAD2A, AIFM1, ACSS1, KRT35, NEIL3, GLT8D2, ZBTB45,
CNKSR1, IGFBP1, ENAM, TTYH1, ZNF426, KIFBP, LPCAT4, CFAP107, TRIM29, CHMP7, ARL6IP5, SLC2A2, PADI4, SGSM1, FOSB, SLC30A1, SLAMF6, MEAF6, IFRD1, PBK, ZNF280D, NCAPH, RHOBTB1, CCR5, SACK1A,
SFXN3, MMGT1, DYNC2I1, ST3GAL5, SLC39A2, BDNF, PCDHA12, TTC7A, RNASE1, OPA1, LMTK2, STRN4, ST6GALNAC2, COPG1, NOC4L, SAG, ANGEL1, TUSC1, STARD8, TRPA1, GLCCI1, LTK, ARL4D, MNMIP1, SLC9A9,
ADGRL1, PLCG1, SLC39A10, GRINA, GTPBP2, DIAPH3, ATPAF2, MEI4, VGLL4, CFAP90, ARFIP1, ASAP1, POFUT3, LRRC2, TGFBR1, JSRP1, ACTR10, KLF9, EPPIN-WFDC6, REG1B, HMGCL, PAH, PPP1R14B, CWC25, ARNT2,
CITED2, DEPDC1, EGLN1, UGT2A3, FAM180A, ZNF334, LOC100129924, ZBTB16, DCTN5, UBXN1, S100A14, SUSD4, FGG, OR1B1, VIL1, PRAG1, UGT2A2, NADK, CACNG3, IFT140, RLN3, ITPRID1, TDP1, ANXA11, PIK3R5,
AK1, DEF6, SPPL3, TRAM1L1, PACSIN1, AP4S1, CCDC169, HKDC1, GRIN2B, CSTF1, OAF, CSNK1D, HNRNPLL, DACT2, PNMT, C6orf47, EGR3, NUDT17, SOX15, GAPDH, PPIL4, PPP3R1, SP2, NR4A3, PPME1,
UNC45A, STX5, PRSS46P, ARFIP2, PHF21B, OGA, ZNF655, FHIP1A, SLC46A1, TMEM132D, GMPPA, RIMBP2, POLR2G, SEPTIN1, TBR1, KIF20A, HHIPL1, BCOR, HEATR3, PLEKHA4, ATP1A1, ZNF175, EPOP, BCL2L14, MTERF1,
IRF2, PUM1, MBD3, RILPL2, NAIF1, ZNF91, CCK, SLC26A9, HOXC12, WBP11, RC3H1, RBKS, NOP2, SUPT4H1, CCNT1, MYNN, ZNF335, TMEM45B, ATG4C, ATP12A, ETF1, DNAH10, FAM13C, DDX6, CFI,
TRIM44, ANKRD42, COXFA4L3, ZNF771, TIMMDC1, FMN2, RBM46, THAP7, STK35, C1RL, PDP1, C11orf52, MRPS34, CASP3, YWHAZ, FGFBP3, SMIM7, ANKRD12, UBL4A, SPTBN4, RUBCN, ATP2B1, IRAK1BP1, GCK, RAB6B,
EPHA4, RTL1, P2RX2, SLC27A5, FCN1, SUSD3, AK2, MTMR7, ABL1, ARPP21, ANKRD34A, SLITRK1, PRSS58, TCAP, SF3B3, NCKAP1L, GIMAP1-GIMAP5, C16orf90, SLC17A5, ROR2, MAP3K9, NCOA5, TWIST1, CNOT11, MYO1E,
MARCHF9, LAMC2, KCNB1, GPR87, TRPV1, ACOT9, SIL1, ZFP2, LTB, DLL4, CBX1, S100A4, UBL7, SNTG1, UPF3A, CDS1, POP7, BZW2, UBXN2A, HOXA7, KLRG2, MRPL24, CNKSR2, MTA1, CTR9,
CAPN10, GATD1, SIAH2, PPM1H, DUSP18, NECAP2, RSPO3, PAK5, RFX2, SLX9, EXTL2, OLFM1, LINGO1, BRSK2, KCNN4, PRSS36, OTX1, CNOT3, OR56A4, HEBP1, LOC100129520, UNC50, RNF20, XRCC1, PEX11A,
RNF14, TTLL11, FAM171B, MRPL53, TNFRSF13B, CDCA5, GPAT3, L3MBTL4, MRAS, DCPS, CTC1, ZBTB11, POP1, EID2, PTPN2, RANBP9, OSBPL3, RNFT1, TMEM150B, THOC1, GMEB2, POLR2D, DHRS7B, PGS1, USP51,
DOT1L, IL23A, MAD2L1BP, FOXO3, CYP46A1, KIAA1549L, HUS1B, INVS, CHRNG, ASGR2, CCDC80, ELK4, RPA3, CENPI, SATB2, TBP, TMEM167B, CLEC4M, SPATA25, FOS, EPB41L2, CDC42SE1, CYP39A1, IFITM3, TRMT44,
PPFIA3, COX20, RBFA, CDKN2AIP, ANTXR2, STK40, ACAP1, SGK2, NOL9, KLK7, DHRS9, VGLL3, SPEF2, DDR2, UQCRQ, KCTD11, CSRNP3, TCAF1, SYT16, LRP4, RAB11FIP4, HHIPL2, SEC13, CFLAR, POLR2E,
HSD17B1, RNASE13, GNL3, TADA1, MBD1, RNF169, CFAP206, C6orf163, RAB11A, ABHD6, FZD9, RNF214, ZC3HAV1, ANKRD13C, NWD2, RAPGEFL1, ZBTB14, MAGI2, UXS1, SLC16A11, DNAJC14, CHRM4, ITGBL1, SLC4A11, RIPOR3,
WNT10B, ERH, SCMH1, DBN1, NMI, RAMP1, SPP2, SLC60A1, IFIT2, KBTBD2, TEX10, DVL2, C11orf87, USP31, ZDHHC8, RAB11FIP2, EML5, HTATIP2, MANSC4, CKMT2, SORCS1, NUP35, HEATR5A, TMED9, KLHL31,
FXYD7, ADD2, PWWP2A, MAN1A2, CYB5D1, UNC119B, S1PR4, TET3, PIGN, KIAA0825, IL17D, LITAF, PIWIL1, KLHL10, PPP2CB, OR10S1, FBN1, CPLX3, NMT1, PHACTR3, FHIT, DECR2, ANK3, CDK19, IL18,
RGS4, PCDHGB6, HDGFL3, MIB1, WASHC5, MS4A2, ZNF282, GNA13, C1orf56, CACTIN, HAS2, SEMA6B, SERINC1, NSUN3, PGAP6, C2CD3, HSPBAP1, EIF4E, STXBP5, KRT36, PDE8B, SCARF1, FAM20A, GALR3, SENP7,
PIEZO2, APOL6, TEX264, PTEN, SATB1, TECR, TTC9, DEFB116, ICA1, EMILIN1, ELP2, PLEKHG5, ATP6V0D2, HMX2, MYL4, ZNRF1, ALX1, ING2, GCAT, DNM1L, PPIA, PKN1, KDM4C, LINGO2, DDX50,
HOGA1, MTA2, ACADM, TNFSF15, UBE2W, SHLD2, ADAM11, SMG7, MEOX1, FBXO24, WNT10A, CCDC18, IQGAP3, HABP2, HYAL4, CAD, EEF2KMT, LMNB1, LRATD2, PDSS1, PURB, PTGER3, PRKX, GNAQ, ST6GALNAC6,
PDP2, LY6E, IRF2BP1, MAF1, LRRC4C, TBXA2R, SYNGAP1, FRS2, RAPGEF5, CLPP, CSNK1G1, RFX4, DDX17, RICTOR, MED13L, USP4, TSKS, BMPR1B, DIS3, KCNT2, POLD3, PHAF1, SHANK3, CNBD2, GRK6,
EIF4EBP1, CFAP410, ZFP82, KLHDC3, NOX3, CDKL5, DUSP7, SLC25A46, SIRT7, TMEM107, IGFN1, KIAA0513, ZCCHC4, ICA1L, PTN, IL38, EXOSC10, PADI3, UNC13B, DNASE1L1, GUCY1A1, PTPN23, KCNK15, BHLHE23, PIP4K2C,
RTN4RL2, ELL2, ATP2B2, MAD2L2, UBE2G1, TNFRSF19, KIF24, CDKN1A, NEUROG1, STARD3, RRH, ELAPOR1, EVC2, EPHX4, GATAD2B, CDKN3, EIF4B, FBXO41, ZGPAT, BICD2, CD7, CALHM2, NRN1L, TPGS1, MAGI3,
IER5, ZNF597, SGSM2, ZSCAN5B, TXNL4A, GTF2F1, EPC2, CLEC4F, VAPA, TRIO, CACNB4, TMEM139, SLC25A53, KLHL28, ASRGL1, SPIN1, MYL1, ISM1, KCNH7, CSTPP1, ELP5, PQBP1, ZFP37, CCDC39, CDC42EP3,
PCDHGC5, KPNA3, PLEKHO1, SH3RF3, BEST1, IL4R, ZSWIM4, IFITM5, FST, CCL21, HERC4, NUDT16L1, COCH, POU2F2, TBC1D1, CLPS, KALRN, POFUT4, TNFSF12, FKBP7, PRM3, TTYH3, TINAGL1, DUSP5, ELP1,
MTBP, PLD4, B4GALNT2, ZNF467, SERTAD3, TMEM86A, MCL1, KLF4, FBXL14, RP9, ZFAND1, GSDMA, SH3BP2, CTU1, KCNB2, PDXP, ETV6, ARID4A, TMC2, LYG1, LOC646862, ASAP2, HES2, KRT77, TAL2,
ZC3H4, GPN1, PNLIP, ECT2, PDCD2L, GSG1L, HTR2B, DISP3, TNFRSF17, NUDT13, SLC33A2, CDK2AP2, AKT1S1, GKN2, FIBIN, MS4A7, DCTPP1, ETV5, ERF, CLEC12B, HMGCLL1, NAA20, RORB, SPINK5, DDIT4L,
STK25, IL18R1, VOPP1, SPRY2, RSF1, CRNKL1, ACVR1B, CCDC59, ITGB8, CARD11, TSEN2, PGAM5, SMPD1, ZSWIM8, GEM, SERBP1, MN1, NME6, TEP1, KRTAP15-1, NPNT, HNRNPAB, P3H3, DPEP2, CFAP184,
JCAD, H2AC4, TRAM1, TXLNB, OVOS2P, DMRTB1, MYO1H, PHTF1, GPHB5, WDR45B, ULK3, RPS6KA3, CHUK, TEX56P, FGF12, CDC25B, BCAR3, SLC17A4, FBXL9P, PAQR3, MTMR3, MBOAT2, ADAP1, PRKCB, MEF2D,
VPS45, ART1, GPANK1, GZF1, MEIOC, CELA2A, RAD54L2, KMT2E, FGR

Low expression (514):
CFAP418, GLO1, ADI1, LEF1, ADCY10, XKR8, CP, PDIK1L, B3GALT5, IQCK, ADAM28, GPR62, GPR37, NRROS, MYOM2, AIMP2, NOC3L, USP50, FFAR3, SLC18A3, PLAAT5, RPL18A, METTL18, PCMTD1, SPCS2,
CAPRIN1, EMC9, PSAPL1, RHBDF2, CABLES2, NPBWR1, FADS1, ENKD1, RNF223, LDHD, TNK1, TXNDC5, TCF15, ARHGEF16, EXD1, QPRT, RASGRP3, TBC1D4, ZSCAN26, PLEKHF2, ALS2, KIF26B, USP54, AK3, RADIL,
PLK3, BBOX1, ELMO3, HOMER3, TMEM248, NUDT1, GLMP, DISP2, TMEM63A, ATP5PB, TMPO, CCDC85A, IL4, TYW5, SLC5A3, MYLK, NGDN, LSM10, AAAS, ADCY5, SLC25A17, BCCIP, ARF6, TMEM38B, RPS12,
ACCS, NMB, LIG1, VCP, PAWR, TKT, MRPS22, KDM5D, NTF4, SAR1B, H1-8, DLK1, ADAMTS5, HDAC3, LDLRAP1, SLC15A4, SEC16A, SYPL1, LSP1, OR4M1, IRF1, ERICH1, SEC24D, RANBP10, HGFAC,
ELOF1, MYO3B, ABCD4, DCK, AMY2B, TXNRD3, GSTO1, KCTD9, LYZL1, SLC16A4, DYNC2H1, COL4A4, NSF, RFK, NDUFA7, TMLHE, DPH7, INTS1, CAPZA1, RNF151, PRELID3B, DENND5A, RCSD1, P4HA2, COLEC12,
PBX1, PRKCH, PARN, GTF2I, DAAM2, ABHD3, SRBD1, SFXN2, PIK3R4, CDK18, SLC33A1, SLC26A2, SEPTIN4, SCPEP1, AURKAIP1, MAP3K19, CNN3, BTNL2, SF3A1, RPL30, FBXO44, SSPOP, NANOS2, DHRS7, CD48,
SRD5A1, ARMC6, GTF3C5, PCDHB16, ATP1A2, PPIH, MEPCE, IFT70A, CKB, CEP70, CNN1, SLC30A7, KCNE4, FHDC1, ATIC, TMEM205, SEZ6L2, TPPP3, COL4A2, ZNF474, NIPAL4, PAX2, NEB, CNOT6, C9orf85,
MSX2, TRPC4AP, FAM90A1, FAM234A, TMEM125, ABCG2, GAL, RFXANK, AKAP8, FAM227B, SPATA7, MTSS2, NTS, CHID1, VSTM4, SHMT1, TCTA, ACHE, IL13RA2, PHF2, MORC3, DBI, GALNT1, TPP2, MRPS5,
PID1, SARS1, NOBOX, METAP1D, PRKCSH, BSG, RUFY4, ECH1, DRAP1, AURKB, INPP5F, MCM4, P2RX6, MEF2B, PRORP, ZNF507, ADAMTS12, PCGF1, CDK1, BCKDHB, PCBP3, RIMKLA, HAS1, ARHGEF12, IL6R,
CCDC169-SOHLH2, VDAC3, KIF13B, ZXDC, ARL2, DISP1, COPS5, BORA, LRP5, TMEM14C, MIA2, AMPD3, FASTKD4, ECSIT, COL11A1, CCNJ, WDR27, FRMD4A, MYOF, ZNF687, MGARP, DNAJA4, MICALL1, SLC45A1, MED28,
BATF2, KCNK7, TMA16, SHC1, XPA, ISCU, CMTM5, RAB7A, TANC1, IFT52, ANKS4B, FAM216B, TCF7L2, AUNIP, KRT17, GKAP1, CATSPERB, RNASEH2A, ITPK1, GABARAP, LGALS8, FKBP14, SRGAP2, PPCDC, ATRAID,
COL14A1, QDPR, TGIF2LX, RTRAF, METTL26, RCC1L, VPS54, NDUFS3, PLEKHN1, KCNJ13, KIDINS220, DUS4L, FZD4, RIMOC1, PRKDC, APOM, PHACTR2, ZNG1A, FARS2, POLR3E, PTDSS2, NTNG1, MBOAT1, RTL4, LAMB2,
CCT2, FBXL21P, ZBTB20, CCDC181, ACAA2, CD209, SSC4D, RFTN1, TIMM29, IMPA2, HSD17B10, NUP153, TMEM94, MPPE1, WNT6, PWP1, NIM1K, MYG1, IFRD2, ATP10B, FNDC5, RAB30, LMAN2L, PCYT2, AVPR1A,
MMUT, DYNC1H1, SYCE1, ZC2HC1B, SPDL1, AUH, RAD54L, NPC1, RPS28, RAB34, VPS11, EDEM1, CTXN2, SCAND1, CAPN1, CLK2, RIT1, FBXL13, BLTP2, IDNK, SSR1, VDAC1, WDSUB1, FAM20C, LAG3,
PLPP5, TMOD3, AP1G1, FHAD1, RPS6KA5, SLCO3A1, KIF5B, DEGS1, LANCL3, ZKSCAN8, NDUFAF1, MARS1, EVI2A, EFEMP1, KLHL24, SARNP, DCDC1, JUN, MOK, SAV1, TIMP2, ARTN, CHST2, MMS19, NELFE,
GPRIN2, ZNF23, MICU3, CAB39L, CXCL10, GLYR1, TTR, NLRC3, NHS, SLC7A5, FANCE, EHD4, TOP3B, TUBB2A, GJB1, EIF2B3, SLC35A1, LIM2, LRRC59, EIF4A1, AHR, LDLR, ENTPD3, SLC35F6, EPO,
ZNF623, CCR6, KANK4, CRIP3, LILRB4, C9orf43, BZW1, FAM162A, GJB2, GCH1, FBXO17, SEMA5A, PDCL, JUND, PSMD2, ANKRD46, FLT1, PLEKHG3, BMP8A, MPDU1, EIF5, CXCL12, RPS6, AGPAT2, ZNF410,
CATSPER3, SNX20, PIGP, TEX261, ZNF778, PPP1R27, MTOR, TM7SF3, AQP7, RAB22A, HSPA4L, LPAR1, MPND, ODAD2, NAPB, E2F1, GSN, CANX, DPYSL3, PPP2R5B, BRS3, GRHL2, ZNF263, RCN2, H1-2,
TUFM, CMC2, CTBP1, DYRK1A, UBR4, BCS1L, APEX2, LILRB3, IMP3, SFN, CDC42EP1, AHCY, ENTPD2, COL4A6, MMACHC, FTH1, MARCO, SIGLEC9, RAN, ETFA, DGKQ, DCBLD1, GABPB2, DPM2, IARS2,
MRPL41, DGKA, RBM34, RIDA, SGPP1, RUSC1, EIF3A, PDGFRL, ADISSP, GFRA1, CD5L, FASTKD2, TUBB4A, TBCD, BPNT2, C3orf38, HYPK, TGDS, YIF1A, EPS15L1, TP53RK, GORASP1, PHRF1, CD86, SLC1A1,
MIMS1, UTP18, PIK3AP1, POSTN, TLN1, MSANTD4, UBE2Q2, ZNF219, AIF1L, GET1, SMARCD3, ST3GAL1, S100B, WIPF1
